# cystadenoma

Organism: Rattus norvegicus
Source: Alliance of Genome Resources disease annotations
Evidence codes: IEA electronic annotation

An adenoma that forms a cyst.

Associated genes (1):
- Daxx (death-domain associated protein): marker via orthology, IEA based on DAXX (Hsa)

Identifier: DOID:2634
Synonyms: cystadenomas; cystoma
Parent terms: is a adenoma; is a Cystic, Mucinous, and Serous Neoplasms
